Organism: Homo sapiens
Source: CellMarker 2.0
Tissue: Undefined
Condition: normal

Marker genes (37):
- SPN (sialophorin): reported as CD43; company (PMID )
- MME (membrane metalloendopeptidase): reported as CD10; company (PMID )
- S100A8 (S100 calcium binding protein A8): company (PMID ); experiment (PMID 31209336)
- CD44 (CD44 molecule (IN blood group)): company (PMID )
- CR1 (complement C3b/C4b receptor 1 (Knops blood group)): reported as CD35; company (PMID )
- FCAR (Fc alpha receptor): reported as CD89; company (PMID )
- MPO (myeloperoxidase): experiment (PMID 34184758)
- CD24 (CD24 molecule): company (PMID )
- CD55 (CD55 molecule (Cromer blood group)): company (PMID )
- CEACAM8 (CEA cell adhesion molecule 8): reported as CD66b; company (PMID ); experiment (PMID 32499656)
- FCGR2A (Fc gamma receptor IIa): reported as CD32; company (PMID )
- S100A9 (S100 calcium binding protein A9): company (PMID ); experiment (PMID 32499656)
- CSF2RA (colony stimulating factor 2 receptor subunit alpha): reported as CD116; company (PMID )
- H3Cit: experiment (PMID 34184758)
- NECTIN2 (nectin cell adhesion molecule 2): reported as CD112; company (PMID )
- CD93 (CD93 molecule): company (PMID )
- TLR2 (toll like receptor 2): reported as CD282; company (PMID )
- CD14 (CD14 molecule): experiment (PMID 31209336)
- CD17: company (PMID )
- ITGAM (integrin subunit alpha M): experiment (PMID 35108499)
- CEACAM1 (CEA cell adhesion molecule 1): company (PMID )
- Ly6G: review (PMID 32843638)
- CEACAM6 (CEA cell adhesion molecule 6): reported as CD66c; company (PMID )
- FCGR3A (Fc gamma receptor IIIa): reported as CD16; company (PMID )
- CXCL8 (C-X-C motif chemokine ligand 8): experiment (PMID 34184758)
- CEACAM3 (CEA cell adhesion molecule 3): company (PMID )
- TLR6 (toll like receptor 6): reported as CD286; company (PMID )
- TLR4 (toll like receptor 4): reported as CD284; company (PMID )
- TLR1 (toll like receptor 1): reported as CD281; company (PMID )
- FUT4 (fucosyltransferase 4): reported as CD15; company (PMID )
- TLR9 (toll like receptor 9): reported as CD289; company (PMID )
- CXCR1 (C-X-C motif chemokine receptor 1): reported as CD181; company (PMID )
- CSF3R (colony stimulating factor 3 receptor): reported as CD114; company (PMID )
- CD177 (CD177 molecule): company (PMID )
- ITGB2 (integrin subunit beta 2): reported as CD18; company (PMID )
- BST1 (bone marrow stromal cell antigen 1): reported as CD157; company (PMID )
- FCGR3B (Fc gamma receptor IIIb): reported as CD16b; experiment (PMID 25170899, 34618691)

Cell type: Neutrophil, Undefined
Cell Ontology: CL:0000775
Papers: Cell surface profiling using high-throughput flow cytometry: a platform for biomarker discovery and analysis of cellular heterogeneity. PloS one 2014 (PMID 25170899) | A cellular census of human lungs identifies novel cell states in health and in asthma. Nature medicine 2019 (PMID 31209336) | Deciphering human macrophage development at single-cell resolution. Nature 2020 (PMID 32499656) | The updated landscape of tumor microenvironment and drug repurposing. Signal transduction and targeted therapy 2020 (PMID 32843638) | Heterogenous presence of neutrophil extracellular traps in human solid tumours is partially dependent on IL-8. The Journal of pathology 2021 (PMID 34184758) | Human nasal wash RNA-Seq reveals distinct cell-specific innate immune responses in influenza versus SARS-CoV-2. JCI insight 2021 (PMID 34618691) | Mapping transcriptomic vector fields of single cells. Cell 2022 (PMID 35108499)
